# synaptic transmission, glutamatergic (GO:0035249)

Organism: Drosophila melanogaster
Source: FlyEnrichr library GO Biological Process 2018
Set type: genes annotated to a Gene Ontology biological process

Genes (13):
Cadps, CG11155, clumsy, Ekar, GluRIIA, GluRIIB, GluRIIC, GluRIID, GluRIIE, Ir21a, Ir93a, unc-13, VGlut
